# translation release factor complex

Organism: Candida albicans SC5314
Source: Gene Ontology annotations
Aspect: cellular component
Evidence codes: IBA biological aspect of ancestor

A heterodimeric complex involved in the release of a nascent polypeptide chain from a ribosome.

Genes annotated directly (2):
- SUP35 (translation termination factor GTPase eRF3): part of, IBA
- ERF1 (translation termination factor eRF1): part of, IBA

Identifier: GO:0018444
Synonyms: eukaryotic peptide chain release factor
Parent terms: is a protein-containing complex; part of cytoplasm
